Organism: Saccharomyces cerevisiae S288C
Source: Saccharomyces Genome Database phenotype annotations

Genes whose perturbation gives this phenotype (5):
- BIK1 (Bik1p): reduction of function, classical genetics, bilateral karyogamy defect; 10-fold reduction in frequency of diploids and 10,000 fold increase in c PMID:2277073
- KAR2 (Hsp70 family ATPase KAR2): conditional, classical genetics, permissive temperature (30°C) PMID:2190988
- PRM3 (pheromone-regulated protein PRM3): null, classical genetics, bilateral karyogamy defect; both mating partners must be prm3 mutants in order to observe the defect PMID:19297527; reduction of function, classical genetics, elevated temperature (37°C) PMID:19297527
- SEC63 (protein-transporting protein SEC63): reduction of function, classical genetics, bilateral karyogamy defect PMID:8647883
- XRN1 (chromatin-binding exonuclease XRN1): reduction of function, classical genetics PMID:2076815

Phenotype: nuclear fusion during mating: absent
The fusion of the nuclei of two mating cells.
